myotonia congenita
Caenorhabditis elegans, Alliance of Genome Resources disease annotations

A muscle tissue disease that is characterized by slow muscle relaxation associated with hyperexcitation of the muscle fibres.

Identifier: DOID:2106
Synonyms: Batten Turner congenital myopathy; Congenital Myotonia; Generalized Myotonia; Generalized Myotonias; myotonia levior; Thomsen and Becker disease
Parent terms: is a physical disorder; is a congenital myopathy; is a myotonic disease; is a Nervous System Heredodegenerative Disorders
Child terms with annotated genes: Becker disease (3); Thomsen disease (3)
Evidence codes: IEA electronic annotation

Associated genes (8):
- clh-2 (Chloride channel protein): implicated via orthology, IEA based on CLCN1 (Hsa), Clcn1 (Mmu)
- clh-3 (Chloride channel protein;Chloride channel protein clh-3): implicated via orthology, IEA based on CLCN1 (Hsa), Clcn1 (Mmu)
- myo-5 (MYOsin heavy chain structural genes): implicated via orthology, IEA based on Mhc (Dme)
- myo-3 (Myosin-3): implicated via orthology, IEA based on Mhc (Dme)
- myo-2 (Myosin-2): implicated via orthology, IEA based on Mhc (Dme)
- unc-54 (Myosin-4): implicated via orthology, IEA based on Mhc (Dme)
- clh-4 (Chloride channel protein): implicated via orthology, IEA based on CLCN1 (Hsa), Clcn1 (Mmu)
- myo-1 (Myosin-1): implicated via orthology, IEA based on Mhc (Dme)
